Signaling by Activin
Homo sapiens, miEAA, miRPathDB Reactome mature

microRNAs (12):
hsa-miR-4799-5p, hsa-miR-199a-5p, hsa-miR-6072, hsa-miR-6891-3p, hsa-miR-203a-3p, hsa-miR-200a-3p, hsa-miR-18a-5p, hsa-miR-29b-1-5p, hsa-miR-361-3p, hsa-miR-145-5p, hsa-miR-146a-5p, hsa-miR-323a-3p
